Night sweats
Homo sapiens, Enrichr library DisGeNET

Set type: genes associated with a disease
Resource: https://www.disgenet.org

Genes (9):
BCL2, BCL6, ESR1, ESR2, HLA-DRB1, IGH, SDHD, TACR3, TH
